# phosphatidylcholine-sterol O-acyltransferase activity

Organism: Arabidopsis thaliana
Source: Gene Ontology annotations
Aspect: molecular function
Evidence codes: IDA direct assay

Catalysis of the reaction: phosphatidylcholine + a sterol = a sterol ester + 1-acylglycerophosphocholine.

Genes annotated directly (1):
- PSAT1 (phospholipid sterol acyl transferase 1): enables, IDA PMID:16020547

Identifier: GO:0004607
Parent terms: is a acyltransferase activity, transferring groups other than amino-acyl groups
